absent extraembryonic ectoderm
Mus musculus (genes given as human orthologs), Harmonizome dataset MPO Gene-Phenotype Associations

absence of the endoderm layer of the extraembryonic tissue (Mammalian Phenotype Ontology, MP_0002583)

Link: http://www.informatics.jax.org/searches/Phat.cgi?id=MP:0002583
Set type: phenotype
Association: gene-phenotype associations from phenotyping studies of knockout mice
Measurement: association by various assays depending on phenotype

Genes (9):
ELF5, ATAD3A, TRIM33, DAG1, SMAD2, NANOG, NBN, MAPK1, NF2
